Organism: Homo sapiens
Source: miEAA, miRPathDB GO Biological process mature

microRNAs (1):
hsa-miR-101-3p

microRNA set: primary sex determination
